mebendazole
Homo sapiens, DSigDB

Evidence: PubChem bioassay activity

Targets (10):
- TDP1 (tyrosyl-DNA phosphodiesterase 1): Potency 0.2546 uM; Potency 0.3264 uM; Potency 0.3597 uM; Potency 0.4611 uM
- AR (androgen receptor): Ratio Potency (uM) 0.348612 uM
- AHR (aryl hydrocarbon receptor): AhR Potency (uM) 3.87852 uM; Potency 4.522 uM
- GMNN (geminin DNA replication inhibitor): Potency 0.2857 uM
- ABCB1 (ATP binding cassette subfamily B member 1)
- CYP1A2 (cytochrome P450 family 1 subfamily A member 2)
- NR1H4 (nuclear receptor subfamily 1 group H member 4): Potency 1.059 uM
- NFE2L2 (NFE2 like bZIP transcription factor 2): Ratio Potency (uM) 3.75751 uM
- STK33 (serine/threonine kinase 33)
- PPARG (peroxisome proliferator activated receptor gamma)
